alar part of terminal hypothalamus
Mus musculus, Enrichr library Allen Brain Atlas

Set type: genes expressed above or below the brain average in a brain structure
Resource: http://www.brain-map.org/

Up-regulated or higher (301):
Aadac, Abcg2, Accs, Acp2, Actbl2, Adam28, Adamts18, Adamts1, ADH1C, Adh7, Aga, Aimp2, Akr1b10, Aldh1l2, Alppl2, Amacr, Amhr2, Ap4m1, Aplf, Aqp7, Arg1, Arhgap36, Arl6, Armcx3, Art4,
Aspn, Atg10, Avp, Baiap2l1, Bcl2l10, Bcl2l14, Bet1, Bik, Bloc1s3, Bpifa2, Brd3, Btg3, C10ORF10, C19ORF47, C1galt1, C2, C6ORF211, C8ORF37, Calcr, Camp, Camsap1, Ccdc78, Ccn4, Ccnb1, Ccrl2,
Cct6b, Cd320, Cd5, Cdk20, Chd1, Chrm5, Chst3, Ciao3, Clca2, Cldn22, Cldn6, Cln3, Cmtm7, Coq4, Coq8b, Cpa1, Crip1, Cripto, Scp2, Cul7, Cwc15, Cxcl13, Cyp26a1, D2hgdh, Dcbld1,
Dcxr, Ddx19b, Ddx39b, Degs2, Dera, Dhrs7c, Dnase2a, Dpagt1, Dpm3, Dppa4, Eaf2, Ears2, Efhd1, Emp3, Epx, Ern1, Esr1, Esyt3, Exoc6, F3, Fam47c, Fbxo10, Fcgr2b, Fezf1, Fmo1,
Frg1, Frmpd2, Fzd6, G3bp1, G6pc1, Gabrp, Gabrq, Gal, Galr1, Gdf2, Gin1, Gmds, Gnat2, Gnmt, Golga5, Gpatch2, Gpc3, Grap2, Gsta3, Gtf2h1, Gtf3c5, Ngb, Haus4, Hdc, Hemgn,
HIST1H2BI, Hnf4a, Htr3b, Hyal1, Iapp, Ifit1bl2, Ifitm3, Ifne, Ifrd2, Igbp1, Igf2bp1, Il13ra1, Il17b, Il20, Il27ra, Il4, Insl5, Ints9, Irf7, Islr, Itgb6, Itih3, Jmjd8, Kcne4, Kiss1r,
Klhl15, Kprp, Krcc1, Krt14, Krt8, Lad1, Lair1, Lgals2, Lmbr1l, Lmo1, Lrrc40, Lrrc42, Lsm2, Ltf, Ly86, Macrod1, Magel2, Magt1, Map3k15, Mapkap1, Marveld3, Masp2, Matn1, Mbl2, Mcm4,
Med7, Meig1, Mettl22, Mfng, Mlana, Mgat1, Mogat2, Mpg, Mpo, Pip, Mtmr10, Muc13, Myl12b, N4bp2l1, Nadsyn1, Nfil3, Nfkbid, Nipsnap3a, Nlrx1, Tec, Nr5a1, Nsmce1, Nts, Nupr1, Odad4,
Or56a4, Otp, Oxt, P2rx2, Pacrgl, Pafah2, Pah, Pard6g, Pcdhb2, Pcsk1, Pdik1l, Peg10, Peli2, Ggt1, Pik3c2a, Pkd1l1, Plpp2, Plscr1, Pmch, Poldip3, Polr2c, Pomc, Prkd3, Prpsap1, Qpct,
Qrfp, Rab27a, Ralgps2, Rbbp6, Rbbp8, Rbmx2, REG1A, Retn, Rftn1, Rhebl1, Riok1, Rnase4, Rnpc3, Rpap2, Rxfp3, Sass6, Scara5, Sdc4, Sdcbp2, Sectm1b, Sell, SERPINA1, Wbp4, Sft2d2, Sh3yl1,
Shq1, Slc15a2, Slc17a2, Slc22a12, SLC22A24, Slc24a1, Slc25a24, Slc25a32, Slc33a2, Slc43a1, Slc44a4, Slc47a1, Slc4a1, Slc5a11, Slc5a2, Slc67a1, Smpd2, Spata9, Spink5, Spint1, Spz1, Tdrd3, Tes, Tex28, Tlr6,
Tmem128, Tmem176a, Tmem190, Tmem219, Tmem38b, Tmprss11d, Trh, Trib3, Trim50, Tspan10, Ttll3, Txnrd2, Ube2t, Ucp2, Ufsp1, Uhrf1, Umod, Ung, Upp2, Vash2, Vmo1, Vwa1, Zbp1, Zfp128, ZNF705A,
Zscan10

Down-regulated or lower (300):
Apoo, Cops5, Armc6, Cdk16, Zfp212, Tmem25, Mrpl3, C1ORF27, Pdcd6ip, Kif5c, Ehd2, Zscan29, Dcaf8, Skic8, Slc25a33, Rhoa, Tlk2, Zfp329, Rab4a, Cacnb4, Dhx36, Pgs1, Exoc6b, Epha8, Fut2,
Wars1, Mfap3l, Lypla1, Ube2n, Cltc, Fyttd1, Thoc5, Abcf2, Polr2j, Vps25, Adgrl1, Tank, Cdc16, Wtap, Tlk1, Cadps, Krt222, Mrs2, Lin52, Katnb1, Ccdc88a, Mapk8, Zkscan6, Ttc21b, Mrtfa,
Grsf1, Zfp608, Yipf1, Prrt3, Elavl3, Taf1b, Hnrnpul2, Mix23, Scrt1, Mgat5, Cpeb3, Map1lc3b, Kpna2, P2rx4, Ncbp1, Ksr1, Bag5, ZNF266, Napg, Iffo1, Trnp1, Akap6, Pakap, Cerk, Atp5f1c,
BOD1L1, Smchd1, Snx32, Abcc5, Dstn, Selenoi, Ebag9, Psmd13, Trp53inp2, Inpp4a, Cep43, Psmc1, Mark1, Purg, Prdm2, Pdhx, Mapk13, Ascc1, Drc2, Bckdhb, Bphl, Cep164, Ruvbl1, Gpr158, Inpp5j,
Dvl3, Strbp, Coxfa4, Dnajb14, Fastkd1, Zc3h7b, Cltb, Prdx2, Atp13a3, Plekhm2, Adarb1, Wdr75, Mllt6, Ppp1r2, Elac2, Psmc6, Zzz3, Akr1e1, Med19, Pih1d1, Arl6ip4, Lrrc59, Lpcat4, Drg2, Smad1,
Dock9, Farsa, Atp6v1g1, Sgpl1, Atg3, Rab11fip5, Abcg1, Pomp, Fsip2, Lrrc52, Ndufv1, Cttn, Cisd1, Nipa1, Atxn7l3, Dync1li2, Ptk7, Polg, Bcas3, Cog6, Eno1, C14ORF2, Mrps18a, Gbf1, Med24,
Rab12, Vax2, Slc6a8, Rims1, Arhgef3, Stx8, Eif4e2, Sytl2, Ypel4, Ppm1b, Cdk14, Snx17, Acat2, Slc7a8, Ercc5, Galnt9, Trak1, Hsd17b7, Ddit3, Dld, Ccm2, Brd9, Mrpl34, Gnal, Slc22a23,
Psme4, Sack1d, Pank4, Tufm, Rwdd1, Sucla2, C1ORF216, Vcpip1, Kif3c, Sh3gl1, Rhot1, Gspt1, Ric3, Mob4, Fam168b, Rmnd5a, Bivm, Mgat5b, Ndufa10, Pthlh, Zbtb7a, Rnf166, Frmpd4, Megf9, EIF2S3,
Rnf157, Igf1r, Nr1h2, Rnf34, Atg12, C6ORF106, Bin3, Pcm1, Ttc19, Kif7, Yif1a, Apbb2, Atp6ap2, Agtpbp1, Eif1ax, Ddx1, Ckap5, Larp4, Sgcb, Ing3, Jrkl, Grb14, Bace1, Nsmce2, Vma12,
Arid4b, Trim23, Dcaf11, Gls2, Nudt19, Atg16l1, Trim37, Wdtc1, Ptpn14, Amph, Hectd1, Pygo2, Pebp1, Cds1, Impa1, Nkiras1, Ncbp2, Scn8a, Zfp62, Hdhd2, Trappc8, Gpcpd1, Pfn1, Bap1, Preb,
Mob2, Pitrm1, Cpeb1, Clasp2, Kctd3, Lrpprc, Asap1, Mrpl49, Fbxo34, Fbxo7, Got2, C18ORF32, Frmd5, Ttc39b, Asb13, Clasp1, Ccni, Ola1, Dstyk, Aard, Prkdc, Rufy1, Ehd3, C3ORF67, Wsb2,
Purb, Ppp2r3c, Reep1, Eml1, Mtch2, Ccdc92, C9ORF3, Rabep1, Rras2, Slc24a2, 2510039O18Rik, C11ORF87, Drc7, Depdc5, Cox5a, Fam131b, C6ORF47, Dda1, Pcgf3, Pmm1, Cacng7, C11ORF95, Cibar1, Mgat3, Rps6ka3
